# sensory perception of sweet taste

Organism: Drosophila melanogaster
Source: Gene Ontology annotations
Aspect: biological process
Evidence codes: IBA biological aspect of ancestor; IEA electronic annotation; IGI genetic interaction; IMP mutant phenotype

The series of events required to receive a sweet taste stimulus, convert it to a molecular signal, and recognize and characterize the signal. This is a neurological process.

Genes annotated directly (13):
- Galphao (G protein alpha subunit o): involved in, IMP PMID:20940344
- Galphas (G protein alpha subunit s): involved in, IMP PMID:16763022
- Gr43a (Gustatory receptor 43a): involved in, IMP PMID:23850280; IMP PMID:24474785
- Gr59c (Gustatory receptor 59c): involved in, IMP PMID:24474785
- Gr5a (Gustatory receptor 5a): involved in, IMP PMID:16763022; IMP PMID:17988633; IBA; IEA
- Gr61a (Gustatory receptor 61a): involved in, IMP PMID:24474785; IBA; IEA
- Gr64a (Gustatory receptor 64a): involved in, IMP PMID:17715294; IGI with Gr64d, Gr64e, Gr64c, Gr64b PMID:17919910; IMP PMID:17988633; IMP PMID:24474785; 4 more
- Gr64b (Gustatory receptor 64b): involved in, IGI with Gr64d, Gr64e, Gr64c, Gr64a PMID:17919910; IMP PMID:24474785; IBA; IEA
- Gr64c (Gustatory receptor 64c): involved in, IGI with Gr64d, Gr64e, Gr64b, Gr64a PMID:17919910; IMP PMID:24474785; IGI with Gr64e PMID:25984594; IBA; 1 more
- Gr64d (Gustatory receptor 64d): involved in, IGI with Gr64e, Gr64c, Gr64b, Gr64a PMID:17919910; IMP PMID:24474785; IBA; IEA
- Gr64e (Gustatory receptor 64e): involved in, IGI with Gr64d, Gr64c, Gr64b, Gr64a PMID:17919910; IMP PMID:24474785; IGI with Gr64b PMID:25984594; IGI with Gr64a PMID:25984594; 2 more
- Gr64f (Gustatory receptor 64f): involved in, IGI with Gr64d, Gr64e, Gr64c, Gr64b PMID:17919910; IMP PMID:24474785; IBA; IEA
- Mvl (Malvolio): involved in, IMP PMID:7621816; IMP PMID:9390942

Further genes annotated to more specific terms (2):
Ac78C, Tmc

Identifier: GO:0050916
Synonyms: sweet taste perception
Parent terms: is a sensory perception of taste
Child terms with annotated genes: detection of chemical stimulus involved in sensory perception of sweet taste (11)
